Organism: Mus musculus
Source: Alliance of Genome Resources disease annotations
Evidence codes: IEA electronic annotation

Associated genes (2):
- Adipoq (adiponectin, C1Q and collagen domain containing): marker via orthology, IEA based on ADIPOQ (Hsa)
- Mmp12 (matrix metallopeptidase 12): implicated via orthology, IEA based on MMP12 (Hsa)

Disease: coronary aneurysm
Abnormal balloon- or sac-like dilatation in the wall of CORONARY VESSELS. Most coronary aneurysms are due to CORONARY ATHEROSCLEROSIS, and the rest are due to inflammatory diseases, such as KAWASAKI DISEASE.
Identifier: DOID:3362
Synonyms: Aneurysmal lesion of coronary artery; aneurysm of coronary vessels; arteriovenous aneurysm of coronary vessels; Coronary Aneurysms
Parent terms: is a Coronary Disease; is a heart aneurysm
